microRNA set: GCUGAGA
Species: Rattus norvegicus
Database: miEAA, miRBase Seed family mature

microRNAs (1):
- rno-miR-883-5p
